Set: Ceramide Binding (GO:0097001)
Species: Homo sapiens
Database: Enrichr library GO Molecular Function 2026
Set type: genes annotated to a Gene Ontology molecular function
Resource: http://www.geneontology.org/

Genes (14):
CD300LF, CERT1, CLIP3, CLN8, CPTP, GLTP, GLTPD2, LAPTM4B, MAP1LC3B, PLA2G4A, PLEKHA8, PLTP, VDAC1, VDAC2
